Gene list: PMC3766266-1476-4598-12-70-S2.xlsx-Wang 23 up-Gene ID
Species: Homo sapiens
Database: Enrichr library Rummagene signatures
Study: PMC3766266
Set type: gene sets mined from supplementary tables of open-access papers
Resource: https://rummagene.com/

Labelled up (960):
ABCB7 ABCC1 ABCE1 ABLIM1 ACAA2 ACP1 ACTL6A ACVR2B ACY1 ADAMTS3 ADGRA3 ADM ADSL AHCY AHSA1 AIMP1 AIMP2 AKAP1 ALAS1 ALDH1B1 ALDH6A1 ALG3 ALG8 ALK ALMS1
AMH AMOTL2 ANAPC13 ANAPC5 ANGEL1 ANP32A ANP32B ANP32CP ANP32E APEX1 APRT ARF4 ARHGAP29 ARHGEF10 ARHGEF2 ARIH2 ARMC6 ASAP2 ASCL1 ASS1 ATF4 ATIC ATM ATP10D ATP13A3
ATP1B3 ATP2B1 ATP5MC2 ATP5ME ATP5MJ ATP5PF ATP6V0A2 ATR AURKB B4GALT4 BAG5 BAMBI BAZ1A BCL7A BDH1 BEX4 BID BMP7 BMS1 BOLA2 BOLA2B BOP1 BRCA1 BRD3 BRPF1
BTF3 BUB1 BUB1B BYSL C1QBP C2CD2 CACNA1E CAD CALCA CAMK1 CAMKK2 CAND1 CAPN15 CAPRIN1 CBFA2T3 CBLN1 CBS CCDC85B CCDC86 CCNB1 CCNB2 CCNE1 CCNH CCNI CCT2
CCT3 CCT4 CCT5 CCT7 CCT8 CD55 CDC123 CDC25A CDC42EP3 CDK10 CDK4 CDK7 CDT1 CDV3 CDYL CEBPZ CELF1 CENPA CENPE CENPF CETN3 CFDP1 CHAF1A CHD1 CHEK2
CHERP CITED1 CKAP4 CKB CKS2 CLASRP CLK2 CLNS1A CLTA CNBP CNIH1 CNPY3 COL13A1 COLGALT2 COLQ COMMD4 COPS2 COX4I1 COX5A COX7B COX7C CPT1B CRABP1 CRABP2 CREBZF
CRTAP CRY1 CS CSRP2 CTBP1 CUL5 CUX2 CYFIP1 CYP2E1 DACH1 DAP3 DAXX DBP DCBLD2 DCTD DDN DDR2 DDX1 DDX10 DDX11 DDX11L8 DDX12P DDX21 DDX23 DDX39A
DDX49 DEK DGKZ DHFR DHFR2 DHODH DHX15 DHX30 DHX9 DIAPH1 DIMT1 DKC1 DLG3 DLGAP5 DLX5 DNMT1 DOC2A DOK5 DPY19L4 DRD4 DUSP4 DUT DYRK3 DZIP1 E2F3
ECD EED EEF1B2 EEF1G EFS EHMT2 EI24 EIF1AX EIF1AY EIF2B2 EIF2B5 EIF2S1 EIF2S2 EIF3B EIF3D EIF3E EIF3F EIF3H EIF3M EIF4A1 EIF4B EIF4G1 EIF5 ELK1 ELOVL5
ENTREP3 EPRS1 ERCC1 ERG28 ERH ETF1 ETFA ETV1 EXO1 EXOC3 EXOSC2 EXOSC7 F12 F2R FAM110B FAM13A FAM169A FANCA FARSA FASN FBL FEN1 FES FEV FEZ1
FGFR1 FKBP4 FLAD1 FLNB FNBP4 FOXC1 FOXN3 FRG1 FRMD4B FUBP1 FUBP3 FXN FXR1 FZD2 FZD6 G3BP1 GABRA5 GABRB3 GAK GAL GART GCDH GCHFR GCN1 GDI2
GFRA2 GGCT GJC1 GLA GLB1 GLB1L2 GLDC GMDS GMPS GNG4 GNPAT GOT2 GPN1 GPR19 GRAMD4 GRB14 GREB1 GSPT1 GSTO1 GTF2E2 GTF2F1 GTF2F2 GTF2H3 GTF3C2 H1-10
H2AX H2AZ1 HARS1 HCFC1 HDDC2 HDGF HDLBP HIF1A HINT1 HLTF HMGA1 HMGB2 HMGB3 HMGN1 HNRNPA0 HNRNPA1 HNRNPA1L2 HNRNPA1L3 HNRNPA2B1 HNRNPAB HNRNPC HNRNPCL1 HNRNPCL2 HNRNPCL4 HNRNPD
HNRNPDL HNRNPH3 HNRNPM HOMER1 HOXD10 HOXD3 HOXD4 HOXD8 HOXD9 HS3ST1 HSD11B2 HSP90AA1 HSP90AA4P HSP90B1 HSP90B2P HSPA4 HSPA8 HSPA9 HSPBP1 HSPD1 HSPE1 HUWE1 HYAL2 IARS1 IARS2
ICA1 IDH2 IFRD2 IGBP1 IGBP1C IGF2BP3 IGFBP2 ILF2 ILF3 IMP4 IMPDH2 INPP5E INTS10 IPO5 IPO7 IQCB1 IQSEC1 IRAK1 IRX5 IVNS1ABP JADE3 JRK KARS1 KATNB1 KDELR1
KEAP1 KHDC4 KIF14 KMT2A KNTC1 KXD1 LAPTM4B LARP4 LARS2 LAS1L LBR LDHA LDHB LDOC1 LETMD1 LIAS LIG1 LIG3 LMNB2 LMO3 LPGAT1 LRBA LRP3 LRPPRC LSM14A
LSM3 LSM5 LSM6 LSM7 LTA4H LYRM1 LYSET MACROH2A1 MAD2L1 MAK16 MAN2C1 MANF MAP3K13 MAPK1IP1L MARK3 MCM2 MCM3 MCM4 MCM5 MCM7 MDK MDN1 ME2 ME3 MED12
MED6 METAP1 METAP2 METTL1 METTL13 METTL18 MINPP1 MMP2 MMS19 MNAT1 MPHOSPH10 MPHOSPH6 MPHOSPH9 MPST MRE11 MRPL12 MRPL23 MRPL3 MRPL33 MRPL58 MRPL9 MRPS27 MT4 MTA1 MTFR1
MTHFD1 MTHFD2 MTIF2 MTREX MYB MYCN MYOZ3 MZF1 NAA11 NACA NAE1 NALF2 NAP1L1 NBEAL2 NCAN NCAPD2 NCAPD3 NCAPH NCBP1 NCBP2 NCBP2L NDUFAB1 NDUFAF3 NDUFB5 NEDD8
NELFA NEMP1 NEUROD1 NFASC NFATC3 NFIB NFX1 NFYA NFYB NGDN NHLH2 NHP2 NIPSNAP1 NKRF NKTR NME1-NME2 NME2 NME2P1 NME4 NMU NOAZFP NOLC1 NONO NOP16 NOP2
NPM1 NPM3 NPRL2 NPY2R NR1D2 NR2F1 NRG2 NRGN NRIP1 NSA2 NSD2 NSMAF NTHL1 NUCLEOLIN NUMB NUP133 NUP153 NUP155 NUP160 NUP188 NUP210 NUP42 NUP50 NUP93 OBSL1
OCLN ODC1 OIP5 ORC2 OSBPL1A OXA1L OXSR1 P2RX5 PA2G4 PABPC1 PABPC3 PAICS PAPSS1 PAQR3 PARP1 PCCB PCLAF PCOLCE PDCD11 PDE3B PDGFRA PDIA6 PDS5A PDZRN3 PENK
PER2 PES1 PFAS PFDN6 PFKM PFN2 PGK1 PGRMC1 PHB2 PHGDH PHKA2 PHKB PIGA PIK3CA PIK3R2 PKD2 PLCE1 PLK1 PLK4 PLOD2 PMAIP1 PNN PNO1 POLA1 POLA2
POLD1 POLD2 POLE POLE2 POLE3 POLG2 POLR1C POLR2F POLR2H POLR2I POLR3D POP7 PPAT PPID PPIF PPM1G PPM1H PPP1CC PPP2R2A PPP2R5E PPRC1 PPWD1 PRDX4 PRDX6 PRIM1
PRKCI PRKDC PRKX PRKY PRMT1 PRMT3 PRPF3 PRPF40A PRPS1 PRPS2 PRR3 PRRC2C PRRG1 PSMA1 PSMA3 PSMB4 PSMB5 PSMC6 PSMG1 PTBP1 PTDSS1 PTGIS PTMA PTPN2 PTPRR
PTX3 PUM3 PWP1 PWP2 PYCR1 QPRT RAB33A RAB4A RAB5A RABEPK RAD1 RAD50 RAD54L RAD54L2 RAD9A RAF1 RAI14 RAN RANBP1 RARS1 RBBP8 RBM10 RBM15B RBM19 RBM3
RBM34 RBM39 RBM4 RBM6 RBMX RBMX2 RCN1 RCN2 RET RFC4 RHOBTB3 RIDA RMND5A RNASEH2A RNF13 RO60 ROCK2 RPIA RPL10A RPL12 RPL13 RPL13A RPL14 RPL15 RPL17
RPL18 RPL23 RPL24 RPL27A RPL3 RPL31 RPL32 RPL34 RPL36A RPL36AL RPL37 RPL38 RPL39L RPL4 RPL7 RPL9 RPLP0 RPLP0P6 RPLP1 RPLP2 RPP14 RPP40 RPS11 RPS13 RPS15
RPS15A RPS16 RPS17 RPS2 RPS20 RPS21 RPS24 RPS25 RPS3 RPS3A RPS4X RPS5 RPS6 RPS7 RPS9 RRAS2 RRM1 RRM2 RRP12 RRP1B RRP9 RRS1 RSL1D1 RSRC2 RUVBL1
RUVBL2 RYK SACM1L SACS SAP30 SART1 SATB1 SATB2 SCAP SCML2 SEC13 SEL1L SERP1 SET SETD2 SETDB1 SETSIP SF3B3 SH3GL3 SH3YL1 SHC3 SHMT2 SIAH2 SIGMAR1 SIVA1
SIX3 SKP2 SLBP SLC16A1 SLC16A6 SLC18A3 SLC19A1 SLC1A5 SLC20A1 SLC25A14 SLC25A20 SLC25A3 SLC25A36 SLC25A5 SLC27A2 SLC29A2 SLC30A3 SLC33A1 SLC37A4 SLC39A6 SLC43A1 SLC4A7 SLC5A6 SLC6A15 SLC6A8
SLC7A1 SLIT1 SMARCA5 SMARCC1 SMC1A SMC3 SMC4 SMG1 SMN1 SMN2 SMURF2 SNAPC1 SNAPC3 SNRNP200 SNRPA SNRPA1 SNRPB SNRPB2 SNRPD2 SNRPD3 SNRPE SNRPF SNRPG SNRPGP15 SNW1
SOCS2 SORD SPAST SPON1 SPRED2 SQLE SREK1 SRGAP2 SRP72 SRPK1 SRRT SRSF1 SRSF2 SRSF3 SRSF6 SRSF7 SRSF9 SSB SSBP1 SSR2 SSR4 SSRP1 ST13 ST13P4 ST13P5
ST3GAL6 ST6GAL1 STAU2 STC1 STK24 STOML2 STRAP SUB1 SUPV3L1 SYNCRIP TADA3 TAF1 TAF1B TAF1L TARS1 TATDN2 TBC1D30 TBCA TBCE TBL1X TBL1Y TBL3 TBX2 TCERG1 TCF3
TDG TEAD4 TENM4 TENT4A TFAM TFAP4 TFRC TGIF2 THOC1 THOC2 THOP1 THUMPD1 TIAM1 TIMELESS TKT TMEM115 TMEM131L TMEM158 TMEM243 TMEM97 TMX1 TNFRSF10A TNFRSF10B TNFRSF10C TNFRSF10D
TNPO1 TOMM20 TOMM40 TOMM70 TOP1 TOP2B TP53 TRA2B TRAIP TRAP1 TRAPPC2 TRAPPC6A TRIM28 TRIM44 TRIM9 TRIP13 TRMT1 TROAP TSFM TSLIG3A TSPAN6 TSR1 TTC3 TTLL12 TWIST1
TXNL1 TXNL4A TYMS U2AF1 UBA2 UBAC1 UBE2E1 UBE2S UBXN7 UBXN8 UCK2 UGDH UGT8 UMPS UNG UQCRFS1 UQCRFS1P1 URB2 URI1 USP10 UTP18 UTP25 UTP3 VARS1 VCAN
VDAC1 VDAC2 VEGFD VGF VIP VRK1 VTI1B WDR43 WDR46 WDR77 WDR82 WEE1 XPC XPOT YES1 YLPM1 YY1 ZBED4 ZBTB39 ZC3H14 ZC3H15 ZKSCAN7 ZMYM3 ZNF146 ZNF22
ZNF239 ZNF263 ZNF32 ZNF493 ZNF536 ZNF600 ZNF670 ZNF7 ZNF852 ZPR1
